EMS anterior extension fails early emb WBPhenotype:0001127
Caenorhabditis elegans, WormEnrichr library Phenotypes WormBase 2018

Set type: genes associated with a phenotype

Genes (17):
dli-1, mbk-2, rfc-3, rnr-2, ran-3, zyg-11, pygl-1, hmp-2, rfc-4, ify-1, puf-3, hel-1, mex-6, cyp-31A2, npp-1, cye-1, lig-1
